Organism: Sus scrofa
Source: Gene Ontology annotations
Aspect: biological process
Evidence codes: IBA biological aspect of ancestor

Genes annotated directly (1):
- CDC45 (cell division cycle 45): involved in, IBA

GO term: mitotic DNA replication preinitiation complex assembly
Any DNA replication preinitiation complex assembly that is involved in mitotic cell cycle.
Identifier: GO:1902977
Synonyms: DNA replication preinitiation complex formation involved in mitotic cell cycle; pre-IC complex assembly involved in mitotic cell cycle
Parent terms: is a DNA replication preinitiation complex assembly; is a mitotic cell cycle process; part of mitotic DNA replication
